ANP32A-IT1 (Homo sapiens): relations recorded in curated interaction databases

ANP32A-IT1 interacts with HNRNPH1 (BioGRID) [PMID 26760575].